Organism: Homo sapiens
Source: BloodGen3 blood transcription modules
Method: co-expression across 16 blood transcriptome conditions

Genes (14):
- SH3BGRL3 (SH3 domain binding glutamate rich protein like 3)
- UNC45A (unc-45 myosin chaperone A)
- MED16 (mediator complex subunit 16)
- ST3GAL1 (ST3 beta-galactoside alpha-2,3-sialyltransferase 1)
- TM7SF2 (transmembrane 7 superfamily member 2)
- EIF3B (eukaryotic translation initiation factor 3 subunit B)
- ATP5F1EP2 (ATP synthase F1 subunit epsilon pseudogene 2)
- DESI1 (desumoylating isopeptidase 1)
- GPX4 (glutathione peroxidase 4)
- VPS28 (VPS28 subunit of ESCRT-I)
- PRDX5 (peroxiredoxin 5)
- MYL6 (myosin light chain 6)
- BTF3 (basic transcription factor 3)
- HS.374257

Module: M14.51 Oxidative stress
Module aggregate: A36
